Kinase: BLK (BLK proto-oncogene, Src family tyrosine kinase)
Species: Homo sapiens
Database: KEA3, STRING.bind library
Content: physical partners from STRING

Interacting proteins (72):
- GRAP (GRB2 related adaptor protein)
- SHC4 (SHC adaptor protein 4)
- PATJ (PATJ crumbs cell polarity complex component)
- VAV3 (vav guanine nucleotide exchange factor 3)
- FGR (FGR proto-oncogene, Src family tyrosine kinase)
- VAV2 (vav guanine nucleotide exchange factor 2)
- EPHA3 (EPH receptor A3)
- ZAP70 (zeta chain of T cell receptor associated protein kinase 70)
- EPHA4 (EPH receptor A4)
- PLCG1 (phospholipase C gamma 1)
- BTK (Bruton tyrosine kinase)
- PTPRQ (protein tyrosine phosphatase receptor type Q)
- RASA1 (RAS p21 protein activator 1)
- SGK3 (serum/glucocorticoid regulated kinase family member 3)
- BIRC6 (baculoviral IAP repeat containing 6)
- A1BG-AS1 (A1BG antisense RNA 1)
- EPHA7 (EPH receptor A7)
- SRC (SRC proto-oncogene, non-receptor tyrosine kinase)
- FN1 (fibronectin 1)
- MAGI3 (membrane associated guanylate kinase, WW and PDZ domain containing 3)
- ERBB4 (erb-b2 receptor tyrosine kinase 4)
- PDZD2 (PDZ domain containing 2)
- LYN (LYN proto-oncogene, Src family tyrosine kinase)
- LCP2 (lymphocyte cytosolic protein 2)
- CSF2RA (colony stimulating factor 2 receptor subunit alpha)
- EPHB1 (EPH receptor B1)
- CBL (Cbl proto-oncogene)
- EFNA5 (ephrin A5)
- GRAP2 (GRB2 related adaptor protein 2)
- DLG5 (discs large MAGUK scaffold protein 5)
- EFNB1 (ephrin B1)
- SYK (spleen associated tyrosine kinase)
- IGDCC3 (immunoglobulin superfamily DCC subclass member 3)
- MAP2K1 (mitogen-activated protein kinase kinase 1)
- MAP2K2 (mitogen-activated protein kinase kinase 2)
- EPHB2 (EPH receptor B2)
- ITK (IL2 inducible T cell kinase)
- BLNK (B cell linker)
- INPPL1 (inositol polyphosphate phosphatase like 1)
- GRB2 (growth factor receptor bound protein 2)
- VAV1 (vav guanine nucleotide exchange factor 1)
- HSP90AA1 (heat shock protein 90 alpha family class A member 1)
- PDGFRB (platelet derived growth factor receptor beta)
- BCAS2 (BCAS2 pre-mRNA processing factor)
- LAT (linker for activation of T cells)
- LRIT3 (leucine rich repeat, Ig-like and transmembrane domains 3)
- LNX1 (ligand of numb-protein X 1)
- HSP90AB1 (heat shock protein 90 alpha family class B member 1)
- HCK (HCK proto-oncogene, Src family tyrosine kinase)
- WASL (WASP like actin nucleation promoting factor)
- LCK (LCK proto-oncogene, Src family tyrosine kinase)
- PDGFB (platelet derived growth factor subunit B)
- FYN (FYN proto-oncogene, Src family tyrosine kinase)
- YES1 (YES proto-oncogene 1, Src family tyrosine kinase)
- LRIT1 (leucine rich repeat, Ig-like and transmembrane domains 1)
- CD4 (CD4 molecule)
- CBLB (Cbl proto-oncogene B)
- EPHA5 (EPH receptor A5)
- GRID2IP (Grid2 interacting protein)
- CRKL (CRK like proto-oncogene, adaptor protein)
- MAP2K5 (mitogen-activated protein kinase kinase 5)
- CASK (calcium/calmodulin dependent serine protein kinase)
- SHC2 (SHC adaptor protein 2)
- GRAPL (GRB2 related adaptor protein like)
- CRK (CRK proto-oncogene, adaptor protein)
- PLCG2 (phospholipase C gamma 2)
- SHC1 (SHC adaptor protein 1)
- WAS (WASP actin nucleation promoting factor)
- TRAP1 (TNF receptor associated protein 1)
- CBLC (Cbl proto-oncogene C)
- EPHA6 (EPH receptor A6)
- SHC3 (SHC adaptor protein 3)
